PD227816
Homo sapiens, Probes & Drugs

Targets (4):
- ALDH1A1 (aldehyde dehydrogenase 1 family member A1): biochemical pActivity 4.65
- ALOX15 (arachidonate 15-lipoxygenase): biochemical pActivity 4.9
- LEF: biochemical pActivity 5.3
- TSHR (thyroid stimulating hormone receptor): biochemical pActivity 5.2
